Neddylation
Homo sapiens, Harmonizome dataset Reactome Pathways 2024

Link: https://reactome.org/PathwayBrowser/#/R-HSA-8951664
Set type: pathway
Association: protein-pathway associations from curated pathways
Measurement: association by literature curation

Genes (231):
ADRM1, AMER1, ANKRD9, ASB1, ASB10, ASB11, ASB12, ASB13, ASB14, ASB15, ASB16, ASB17, ASB18, ASB2, ASB3, ASB4, ASB5, ASB6, ASB7, ASB8, ASB9, BIRC5, BRCA1, BTBD1, BTBD6,
BTRC, CAND1, CCDC22, CCDC8, CCNF, CDKN1A, CISH, COMMD1, COMMD10, COMMD2, COMMD3, COMMD4, COMMD5, COMMD6, COMMD7, COMMD8, COMMD9, COP1, COPS2, COPS3, COPS4, COPS5, COPS6, COPS7A, COPS7B,
COPS8, CUL1, CUL2, CUL3, CUL4A, CUL4B, CUL5, CUL7, CUL9, DCAF10, DCAF11, DCAF13, DCAF16, DCAF17, DCAF4, DCAF5, DCAF6, DCAF7, DCAF8, DCUN1D1, DCUN1D2, DCUN1D3, DCUN1D4, DCUN1D5, DDA1,
DDB1, DDB2, DPP3, DTL, ELOB, ELOC, ERCC8, FBXL12, FBXL13, FBXL14, FBXL15, FBXL16, FBXL18, FBXL19, FBXL20, FBXL22, FBXL3, FBXL4, FBXL5, FBXL7, FBXL8, FBXO10, FBXO11, FBXO15, FBXO17,
FBXO2, FBXO21, FBXO22, FBXO27, FBXO30, FBXO31, FBXO32, FBXO4, FBXO40, FBXO41, FBXO44, FBXO6, FBXO7, FBXO9, FBXW10, FBXW11, FBXW12, FBXW2, FBXW4, FBXW5, FBXW7, FBXW8, FBXW9, FEM1A, FEM1B,
FEM1C, GAN, GPS1, HIF1A, HIF3A, KBTBD13, KBTBD6, KBTBD7, KBTBD8, KCTD6, KCTD7, KEAP1, KLHL11, KLHL13, KLHL2, KLHL20, KLHL21, KLHL22, KLHL25, KLHL3, KLHL41, KLHL42, KLHL5, KLHL9, LMO7,
LRR1, LRRC41, MUL1, NAE1, NEDD8, NEURL2, NFE2L2, NPLOC4, NUB1, OBSL1, PALB2, PSMA1, PSMA2, PSMA3, PSMA4, PSMA5, PSMA6, PSMA7, PSMB1, PSMB2, PSMB3, PSMB4, PSMB5, PSMB6, PSMB7,
PSMC1, PSMC2, PSMC3, PSMC4, PSMC5, PSMC6, PSMD1, PSMD11, PSMD12, PSMD13, PSMD14, PSMD2, PSMD3, PSMD6, PSMD7, PSMD8, PUM2, RBBP5, RBBP7, RBX1, RNF7, RPS27A, SEM1, SENP8, SKP1,
SKP2, SOCS2, SOCS3, SOCS5, SOCS6, SPSB1, SPSB2, SPSB3, SPSB4, SQSTM1, TULP4, UBA3, UBA52, UBB, UBC, UBD, UBE2D1, UBE2D2, UBE2D3, UBE2F, UBE2M, UCHL3, UFD1, VCP, VHL,
WDR5, WDTC1, WIPF1, WSB1, WSB2, ZBTB16
